Organism: Homo sapiens
Source: KEA3, NetworKIN library
Content: substrates predicted by NetworKIN

Predicted substrates (19):
- AP003355.2
- AURKA (aurora kinase A)
- BX276089.2
- CTTNBP2 (cortactin binding protein 2)
- CTTNBP2NL (CTTNBP2 N-terminal like)
- LATS2 (large tumor suppressor kinase 2)
- PDCD10 (programmed cell death 10)
- PDCD6IP (programmed cell death 6 interacting protein)
- RAF1 (Raf-1 proto-oncogene, serine/threonine kinase)
- RASSF1 (Ras association domain family member 1)
- RASSF2 (Ras association domain family member 2)
- RASSF5 (Ras association domain family member 5)
- SAV1 (salvador family WW domain containing protein 1)
- STK24 (serine/threonine kinase 24)
- STK3 (serine/threonine kinase 3)
- STK4 (serine/threonine kinase 4)
- STRN (striatin)
- TCP1 (t-complex 1)
- TP53 (tumor protein p53)

Kinase: MST2 (serine/threonine kinase 3)
